Transcription factor: KLF13 (KLF transcription factor 13)
Species: Homo sapiens
Database: ChEA3 tissue library, all tissues
Content: genes co-expressed with the factor in samples of this tissue

Co-expressed genes (300):
SUN2, GRK2, CYTH1, FMNL1, ARHGEF1, ARHGAP45, AKNA, ARHGAP30, EHBP1L1, NBEAL2, NLRC5, STAT6, PTK2B, MYO9B, ADCY7, CSK, ARHGAP4, FAM53B, ARAP1, MYO1G, TMC8, RAPGEF1, CCDC88B, PLCB2, PIK3CD,
TYK2, DOCK2, ELF4, CORO1A, SH3BP1, RASGRP2, IKZF1, TRAPPC10, WIPF1, TMC6, ETS1, MLLT6, MCL1, GMIP, HLA-B, GRK6, DENND4B, KDM2A, PPP1R9B, RASSF5, MEF2D, ARRB2, TGFB1, SMAP2, FBRS,
RASA3, GNAI2, ATP2A3, KCNAB2, LRCH4, PPP6R1, RASAL3, CARMIL2, WAS, THEMIS2, ADGRE5, ARHGEF18, TLN1, STAT5B, SIPA1, ABCA7, NCKAP1L, MPEG1, IQSEC1, HLA-A, IL17RA, KHNYN, CDC42SE1, WDR81, LCP1,
ITGAL, EFHD2, ARHGEF2, PTPN6, RIN3, EML3, HCLS1, NLRP1, ARHGAP27, SBF1, LENG8, PACS1, CTDSP1, DNM2, DOCK8, C11orf21, LAPTM5, IL10RA, DGKZ, TCIRG1, RNF166, PIK3R5, SEPTIN9, FGR, TNFRSF14,
CCDC88C, VSIR, WDTC1, PSD4, PARVG, GPSM3, NOP53, MAP3K3, PPP1R16B, SF1, MKNK2, MYO1F, PPP1R18, NADK, TEP1, HLA-E, PBX2, TXNIP, ATXN7L3, AP5B1, RPS6KA1, ISY1-RAB43, KLF2, ANAPC2, RUNX3,
ADAM8, CARD11, SMCR8, PREX1, MINK1, CIC, CTSS, TMEM127, VASP, RELT, ABHD17A, CSF2RB, TLE5, GAK, USF2, DENND1C, PRKCD, MOB3A, TBC1D2B, TRAPPC14, CCDC69, CSNK1G2, CRTC2, SPOCK2, LYN,
IL6R, CORO7, MAPKAPK2, PRMT2IP, ZNF592, LSP1, UPF1, ZAP70, RXRA, SLC12A6, RASSF2, REXO1, CFP, ALOX5, ENGASE, TFEB, XPO6, MGAT1, SASH3, STK10, FURIN, EVI2B, ANXA11, PPM1M, SRRM2,
FCN1, RAB35, FAM78A, NOD2, FGD3, TNFRSF1B, APOBR, SBNO2, UNC13D, NRROS, AOAH, TGOLN2, RBM38, CDKN1B, MSN, TTC7A, ABTB1, SPI1, ITGAM, IL4R, EVL, RGS14, ARHGAP9, PTPRC, RP11-488L18.4,
UBALD2, IL16, SYNE3, BTN3A1, RNF44, DGKD, SETD1B, HLA-C, NUP210, CD4, NCF2, RBL2, PPTC7, TAP1, SSH2, DDX17, PLEKHO2, MAN2B1, FOXO4, ATG16L2, TMEM259, RIPOR2, INPP5D, NFAM1, CTDSP2,
HCK, MARF1, PBXIP1, ZDHHC18, ADAR, LFNG, CYTH4, INPP4A, DOK3, TBC1D10C, LILRA1, APBB1IP, PNPLA6, RALGDS, OGFR, TNK2, PITPNM1, ITPKB, SELPLG, ZNF865, TMEM63A, PARP10, CHD3, WDR82, UBTF,
TRIM25, CTB-133G6.1, JADE2, CLASRP, TAGAP, TEPSIN, LRRC25, COTL1, TRANK1, DCAF15, STXBP2, STIM1, LRP10, R3HDM4, TATDN2, LILRB3, P2RY8, CD300LB, ITGAX, STX11, DEF6, TLR8, GIMAP1-GIMAP5, PSTPIP1, USP19,
AC013264.1, RARA, PLEKHM2, HDAC7, MAPK8IP3, DPEP2, STK40, ZNF710, ELL, ICAM3, NCF1B, BTN3A3, SYK, LCP2, HNRNPUL2, MAN2C1, MYH9, SAMHD1, KMT2B, PPP1R12C, DIAPH1, SLC46A2, LGALS9, ARRDC2, ACTR2
